Organism: Xenopus laevis
Source: Gene Ontology annotations
Aspect: molecular function
Evidence codes: IEA electronic annotation; ISS sequence or structural similarity

Genes annotated directly (2):
- naa40.S (N(alpha)-acetyltransferase 40, NatD catalytic subunit S homeolog): enables, IEA
- naa40.L (N(alpha)-acetyltransferase 40, NatD catalytic subunit L homeolog): enables, IEA; ISS

GO term: protein N-terminal-serine acetyltransferase activity
Catalysis of the reaction: acetyl-CoA + N-terminal L-seryl-[protein] = CoA + H+ + N-terminal Nalpha-acetyl-L-seryl-[protein].
Identifier: GO:1990189
Synonyms: peptide-serine-alpha-N-acetyltransferase activity
Parent terms: is a protein-N-terminal amino-acid acetyltransferase activity
